Organism: Homo sapiens
Source: LncTarD

Positively regulated targets (1):
- SRCIN1 (SRC kinase signaling inhibitor 1): Non-small cell lung cancer, ceRNA(miR-328-5p), Src signaling pathway(-);STAT3 signaling pathway(-); PMID 32323798

Negatively regulated targets (3):
- miR-328-5p: Non-small cell lung cancer, sponge, cell proliferation(-);apoptosis process(+);; PMID 32323798
- STAT3 (signal transducer and activator of transcription 3): Hepatocellular carcinoma, interact with protein, cancer progression(+); Diabetic retinopathy, interact with protein, cell migration(-);angiogenesis(-); Hepatocellular carcinoma, transcriptional regulation, cell proliferation(-);tumorigenesis(-);cell invasion(-); PMID 32123532, 33576890, 31072375
- VEGFA (vascular endothelial growth factor A): Diabetic retinopathy, cell migration(-);angiogenesis(-); PMID 33576890

Regulator (lncRNA or gene): TPTEP1 (TPTE pseudogene 1)
